regulation of mitochondrial depolarization
Sus scrofa, Gene Ontology annotations

Any process that modulates the frequency, rate or extent of the change in the membrane potential of the mitochondria from negative to positive.

Identifier: GO:0051900
Parent terms: is a regulation of membrane depolarization; is a regulation of mitochondrial membrane potential
Regulates: regulates mitochondrial depolarization
Child terms with annotated genes: positive regulation of mitochondrial depolarization (1); negative regulation of mitochondrial depolarization (4)
Aspect: biological process
Evidence codes: IEA electronic annotation

Genes annotated directly (2):
- ABCD1 (ATP binding cassette subfamily D member 1): involved in, IEA
- LRRK2 (leucine rich repeat kinase 2): involved in, IEA

Further genes annotated to more specific terms (5):
ALB, BOK, IFI6, MLLT11, SRC
